Organism: Rattus norvegicus
Source: Gene Ontology annotations
Aspect: cellular component
Evidence codes: IBA biological aspect of ancestor; IDA direct assay; IEA electronic annotation; ISO sequence orthology; ISS sequence or structural similarity

Genes annotated directly (14):
- Anxa3 (annexin A3): located in, ISO
- Clec4e (C-type lectin domain family 4, member E): is active in, ISS; ISO
- Dmbt1 (deleted in malignant brain tumors 1): located in, ISO
- Hvcn1 (hydrogen voltage-gated channel 1): located in, IEA; ISO
- Lamp2 (lysosome associated membrane protein 2): located in, ISO
- Mpeg1 (macrophage expressed 1): is active in, ISS; ISO | located in, IEA
- Pikfyve (phosphoinositide kinase, FYVE-type zinc finger containing): is active in, IBA | located in, IEA; ISO
- Pip4p1 (phosphatidylinositol-4,5-bisphosphate 4-phosphatase 1): is active in, IBA | located in, ISS; IEA; ISO
- Pip4p2 (phosphatidylinositol-4,5-bisphosphate 4-phosphatase 2): is active in, IBA | located in, ISS; IEA; ISO
- Rab39a (RAB39A, member RAS oncogene family): located in, IEA; ISO
- Rapgef1 (Rap guanine nucleotide exchange factor 1): located in, IDA PMID:18832707
- Slc11a1 (solute carrier family 11 member 1): is active in, IBA | located in, IEA; ISO
- Slc15a2 (solute carrier family 15 member 2): is active in, ISO | located in, IEA
- Slc9a9 (solute carrier family 9 member A9): located in, IEA; ISO

Genes annotated directly: located in, IEA (73):
- Appl2 (adaptor protein, phosphotyrosine interacting with PH domain and leucine zipper 2)
- Coro1a (coronin 1A)
- Dnm2 (dynamin 2)
- H2-m10.6l (histocompatibility 2, M region locus 10.6 like)
- H2-q7-ps1 (histocompatibility 2, Q region locus 7 like, pseudogene 1)
- Inpp5b (inositol polyphosphate-5-phosphatase B)
- Irgm (immunity-related GTPase M)
- Ocrl (OCRL, inositol polyphosphate-5-phosphatase)
- Rab10 (RAB10, member RAS oncogene family)
- Rab11a (RAB11a, member RAS oncogene family)
- Rab11b (RAB11B, member RAS oncogene family)
- Rab20 (RAB20, member RAS oncogene family)
- Rab22a (RAB22A, member RAS oncogene family)
- Rab23 (RAB23, member RAS oncogene family)
- Rab31 (RAB31, member RAS oncogene family)
- Rab34 (RAB34, member RAS oncogene family)
- Rab43 (RAB43, member RAS oncogene family)
- Rab5a (RAB5A, member RAS oncogene family)
- Rab5al1 (Rab5a, member RAS oncogene family-like 1)
- Rab7a (RAB7A, member RAS oncogene family)
- Rab7b (Rab7b, member RAS oncogene family)
- Rab8a (RAB8A, member RAS oncogene family)
- Rab8b (RAB8B, member RAS oncogene family)
- Rab9a (RAB9A, member RAS oncogene family)
- Rab9b (RAB9B, member RAS oncogene family)
- Rilp (Rab interacting lysosomal protein)
- RT1-A (RT1 class I, locus A)
- RT1-A1 (RT1 class Ia, locus A1)
- RT1-A2 (RT1 class Ia, locus A2)
- RT1-A3 (RT1 class I, locus A3)
- RT1-CE1 (RT1 class I, locus1)
- RT1-CE10 (RT1 class I, locus CE10)
- RT1-CE11 (RT1 class I, locus CE11)
- RT1-CE12 (RT1 class I, locus CE12)
- RT1-CE13 (RT1 class I, locus CE13)
- RT1-CE14 (RT1 class I, locus CE14)
- RT1-CE15 (RT1 class I, locus CE15)
- RT1-CE16 (RT1 class I, locus CE16)
- RT1-CE2 (RT1 class I, locus CE2)
- RT1-CE3 (RT1 class I, locus CE3)
- RT1-CE4 (RT1 class I, locus CE4)
- RT1-CE5 (RT1 class I, locus CE5)
- RT1-Cl (RT1 class Ib, locus Cl)
- RT1-L3 (RT1 class Ib, locus L3)
- RT1-M1-2 (RT1 class I, locus M1, gene 2)
- RT1-M1-4 (RT1 class I, locus M1, gene 4)
- RT1-M1-5 (RT1 class I, M1, gene 5)
- RT1-M2 (RT1 class Ib, locus M2)
- RT1-M3-1 (RT1 class Ib, locus M3, gene 1)
- RT1-M4 (RT1 class Ib, locus M4)
- RT1-M5 (RT1 class Ib, locus M5)
- RT1-M6-1 (RT1 class I, locus M6, gene 1)
- RT1-M6-2 (RT1 class I, locus M6, gene 2)
- RT1-N1 (RT1 class Ib, locus N1)
- RT1-N2 (RT1 class Ib, locus N2)
- RT1-N3 (RT1 class Ib, locus N3)
- RT1-O1 (RT1 class Ib, locus O1)
- RT1-O1l1 (RT1 class Ib, locus O1 like 1)
- RT1-S2 (RT1 class Ib, locus S2)
- RT1-S3 (RT1 class Ib, locus S3)
- RT1-T18 (RT1 class Ib, locus T18)
- RT1-T24-1 (RT1 class I, locus T24, gene 1)
- RT1-T24-3 (RT1 class I, locus T24, gene 3)
- RT1-T24-4 (RT1 class I, locus T24, gene 4)
- Slc48a1 (solute carrier family 48 member 1)
- Syt7 (synaptotagmin 7)
- Tcirg1 (T-cell immune regulator 1, ATPase H+ transporting V0 subunit A3)
- Tlr1 (toll-like receptor 1)
- Tlr10 (toll like receptor 10)
- Tlr2 (toll-like receptor 2)
- Tlr6 (toll-like receptor 6)
- Vamp7 (vesicle-associated membrane protein 7)
- Vamp9 (vesicle-associated membrane protein 9)

Further genes annotated to more specific terms (2):
Lamp1 Mtmr4

GO term: phagocytic vesicle membrane
The lipid bilayer surrounding a phagocytic vesicle.
Identifier: GO:0030670
Synonyms: phagosome membrane
Parent terms: is a endocytic vesicle membrane; part of phagocytic vesicle
Child terms with annotated genes: early phagosome membrane (3); phagolysosome membrane (3)
